Organism: Mus musculus
Source: Mouse Genome Informatics, Mammalian Phenotype annotations of single-gene genotypes

Genes whose perturbation gives this phenotype (2):
- Br (brachyrrhine): Br/Br<+> PMID:11511678
- Ret (ret proto-oncogene): Ret<tm11(RET)Jmi>/Ret<tm11(RET)Jmi> PMID:16452504

Phenotype: absent kidney cortex
absence of the outer portion of the kidney located between the renal capsule and the renal medulla and involved in ultrafiltration
Identifier: MP:0009857
Synonyms: absent renal cortex
Parent terms: is a abnormal kidney cortex morphology
